AEBP2 (AE binding protein 2)
Homo sapiens, ChEA3 tissue library, brain

Content: genes co-expressed with the factor in samples of this tissue

Co-expressed genes (300):
PPP1CB, ETNK1, SRSF6, EIF4E, CSNK1A1, MMS22L, MARCKS, ARF6, HNRNPH1, ZNF286A, LDHAL6CP, ANKRD10, PAN3, TMEM33, TLK1, ANP32E, TBL1XR1, LCLAT1, THUMPD1, RP11-15P13.1, DCUN1D4, SRSF3, SAR1A, CAPZA1, NUP155,
BAG4, IGDCC4, MRPS6P2, AASS, STRN3, FOXN2, PTEN, ARID2, NXNL2, TECRL, WTAP, PAFAH1B2, PDCD4, NAA15, DNA2, C6orf62, MIER1, C18orf54, TRA2A, DYNAP, DCLRE1C, ZNF518B, NHSL1, ARHGAP15, TRIM59,
PPP6R3, RP4-635E18.9, SNRPGP10, KIF20B, FAM76A, ASPM, SUGT1, ZNF146, RO60, HTN1, TASOR, XRRA1, CFAP69, TMEM209, PCMTD1, RP11-749H20.3, CALM2, MAPK1IP1L, THOC2, SLC30A7, PTBP2, SET, TOB1, SEC22B, TMEM41B,
MTPAP, RP11-572P18.1, CCNC, RIMKLB, FNIP1, ZCCHC10, GADL1, MRPL42, MCOLN3, TRAPPC3L, UBA6, SLC22A25, TIGD1, INTS6, NUSAP1, ZNF85, PDS5B, TOR1AIP2, BARD1, MORF4L1, FOXG1, MCTP2, SLC35F1, ORC4, PPP1R12A,
RP11-153M7.3, SRSF10, DELEC1, SOX9, ORC3, CXADR, CHP1, C9orf72, BNIP3L, PPIP5K2, PHIP, HTN3, RDH16, IAH1, TEX35, OCLN, SDCBP, SRGAP2C, PON2, SLC39A9, LINC02898, FAM171B, SLFN12L, SRGAP2B, NFIA,
CNOT9, GLYATL1, AADACL3, CKS2, DDAH1, ASB4, HECA, AKR1B15, SPATA6L, HTRA4, LSM12, UBE2W, EYS, IQCF3, SLX4IP, RP11-484L7.2, DCP2, CASP2, KCNE4, SRGAP2, ARL17B, LECT2, RP11-460G11.2, ALPK1, FAM117B,
CBR4, SRP9, ERVW-1, RP11-307A17.2, CTD-2301A4.3, MARCHF6, ABCC9, KLHL28, CYSLTR2, AP002962.1, EFCAB3, PCMTD2, ACSM2A, SKIDA1, TAF1B, PARP15, MOB1A, EPPIN, NBPF14, NUP43, DPH6, CDK1, DCUN1D1, NUF2, TCF23,
RND3, CHD9, SOX11, ITGB8, OLA1P3, NUP107, KLRG1, RANBP17, POGLUT1, GPR22, N4BP2L2, TSC22D2, TSPAN6, CENPQ, MDM4, SLC39A10, CTB-2L9.1, RP3-391O22.1, TMEM182, CYSLTR1, SBNO1, CYP4F11, NUDT19, BROX, RFTN2,
RNF217, STMN1, TFPI, POTEC, EYA3, ZNF562, ERGIC2, DDX3Y, POGZ, RP11-203I2.2, VNN3P, GALR1, KIR3DX1, SLF1, WEE1, PHC3, C1orf56, AL365202.1, SREK1, RP11-453N18.1, R3HCC1L, PUS7L, SOX6, TIA1, RNF13,
ZNF292, KANSL1L, HIBCH, AC008072.1, PAPOLA, CAPZA2, DPYSL2, ZNF662, TPH2, MIR1915HG, TMX1, REXO1L1P, GPBP1, THRAP3, MPHOSPH9, BNIP2, XRCC4, DTL, KIF23, STON2, RPS4XP5, SLC5A1, HBP1, OMD, NDC80,
TCAF2, ATP10B, PATE4, RP1-76C18.1, PDE6A, CNOT2, ALG10B, IYD, SMC2, ARL6IP1, HMGB1, CAPS2, PGGT1B, CTD-2554C21.2, G2E3, HELB, CLN5, FANCD2, TOP2A, ZC3H11D, F2RL3, COMMD10, SGCE, CSTF1, SUCLG2P4,
DDX5, OPHN1, ZNF451, LIX1, INO80D, SOX4, ZPBP2, PIAS1, GTF2IP7, RP11-386I23.1, SLC30A2, AMD1P4, SYNE2, REEP3, RP11-568K15.1, SSR1, FAM111A, GSG1, ARRDC3, UGGT2, PRDM14, STT3A, FYB2, PMPCB, PTPN7
